Organism: Mus musculus
Source: Mouse Genome Informatics, Mammalian Phenotype annotations of single-gene genotypes

Genes whose perturbation gives this phenotype (7):
- Adamts7 (ADAM metallopeptidase with thrombospondin type 1 motif 7): Adamts7<tm1a(KOMP)Wtsi>/Adamts7<tm1a(KOMP)Wtsi> PMID:25712208
- Atp7a (ATPase, copper transporting, alpha polypeptide): Atp7a<Mo-blo>/Y PMID:937819
- Edn2 (endothelin 2): Edn2<tm1Ywa>/Edn2<tm1Ywa> PMID:23676500
- Fbn1 (fibrillin 1): Fbn1<Tsk>/Fbn1<+> PMID:6971670
- Fut8 (fucosyltransferase 8): Fut8<tm1Nta>/Fut8<tm1Nta> PMID:16236725
- Mfap4 (microfibrillar-associated protein 4): Mfap4<tm1Ascr>/Mfap4<tm1Ascr> PMID:26033354
- Pald1 (phosphatase domain containing, paladin 1): Pald1<tm1Vlcg>/Pald1<tm1Vlcg> PMID:29133847

Phenotype: increased total lung capacity
greater volume of air contained in the lungs at the end of maximal inspiration
Identifier: MP:0010937
Parent terms: is a abnormal total lung capacity
